Organism: Homo sapiens
Source: Human Phenotype Ontology gene annotations

Genes with this phenotype in their diseases (11):
- FOXA2 (forkhead box A2): Combined pituitary hormone deficiencies, genetic forms (ORPHA:95494, very rare)
- TBC1D32 (TBC1 domain family member 32): Alsahan-Harris syndrome (OMIM:621307, 1/7)
- GLI2 (GLI family zinc finger 2): Combined pituitary hormone deficiencies, genetic forms (ORPHA:95494, very rare)
- HESX1 (HESX homeobox 1): Combined pituitary hormone deficiencies, genetic forms (ORPHA:95494, very rare)
- LHX4 (LIM homeobox 4): Combined pituitary hormone deficiencies, genetic forms (ORPHA:95494, very rare)
- PROP1 (PROP paired-like homeobox 1): Combined pituitary hormone deficiencies, genetic forms (ORPHA:95494, very rare); Non-acquired panhypopituitarism (ORPHA:90695, very rare)
- OTX2 (orthodenticle homeobox 2): Combined pituitary hormone deficiencies, genetic forms (ORPHA:95494, very rare)
- SOX3 (SRY-box transcription factor 3): Non-acquired panhypopituitarism (ORPHA:90695, very rare)
- PTBP1 (polypyrimidine tract binding protein 1): STAD syndrome (OMIM:621495, 1/1)
- POU1F1 (POU class 1 homeobox 1): Combined pituitary hormone deficiencies, genetic forms (ORPHA:95494, very rare)
- AXIN1 (axin 1): craniometadiaphyseal osteosclerosis with hip dysplasia (OMIM:620558, 1/6)

Phenotype: Ectopic anterior pituitary gland
Abnormal anatomic location of the anterior pituitary gland.
Identifier: HP:0012731
Parent terms: is a Abnormality of the anterior pituitary
